# pneumothorax

Organism: Drosophila melanogaster
Source: Alliance of Genome Resources disease annotations
Evidence codes: IEA electronic annotation

A pleural disease that is characterized as an abnormal collection of air in the pleural space between the lung and the chest wall.

Associated genes (1):
- Ho (Heme oxygenase): marker via orthology, IEA based on HMOX1 (Hsa)

Further genes annotated to more specific terms (1):
- BHD (Birt-Hogg-Dube)

Identifier: DOID:1673
Synonyms: pressure pneumothorax; spontaneous pneumothorax; tension pneumothorax
Parent terms: is a pleural disease
Child terms with annotated genes: primary spontaneous pneumothorax (1)
